Disease: amelogenesis imperfecta type 1J
Species: Rattus norvegicus
Database: Rat Genome Database disease ontology annotations
Description: An amelogenesis imperfecta that has material basis in homozygous mutation in the ACPT on chromosome 19q13.
Identifier: DOID:0080953
Synonyms: ACP4-RELATED CONDITION; AI1J; Amelogenesis Imperfecta Type IJ
Parent terms: is a autosomal recessive disease; is a amelogenesis imperfecta
Evidence codes: ISO sequence orthology

Genes annotated directly (1):
- Acp4 (acid phosphatase 4): ISO from OMIM; ISO from ClinVar PMID:25741868
